Organism: Homo sapiens
Source: DSigDB
Evidence: text mining of abstracts

Genes named with it (2):
- ALDH1B1 (aldehyde dehydrogenase 1 family member B1): PMID 21123025, 20957334, 21459068, 21459068, 24501814
- BBS9 (Bardet-Biedl syndrome 9): PMID 23234135, 23774247, 22427106, 22589159, 21246819, 24637051

Compound: Daidzin
